# GPI anchor phospholipase D activity

Organism: Rattus norvegicus
Source: Gene Ontology annotations
Aspect: molecular function
Evidence codes: IBA biological aspect of ancestor; IDA direct assay; IEA electronic annotation; ISO sequence orthology; TAS traceable author statement

Catalysis of the reaction: glycoprotein phosphatidylinositol + H2O = phosphatidate + glycoprotein inositol, by cleavage of the second phosphodiester bond between the phosphate and phospholipid.

Genes annotated directly (1):
- Gpld1 (glycosylphosphatidylinositol specific phospholipase D1): enables, TAS PMID:11855934; IDA PMID:1849823; IEA; IBA; 1 more

Identifier: GO:0004621
Synonyms: glycoprotein-phosphatidylinositol phosphatidohydrolase activity; glycosylphosphatidyl inositol-anchor protein phospholipase D activity; GPI-PLD activity
Parent terms: is a D-type glycerophospholipase activity
